# intracellular cyclic nucleotide activated cation channel complex

Organism: Bos taurus
Source: Gene Ontology annotations
Aspect: cellular component
Evidence codes: IBA biological aspect of ancestor; IEA electronic annotation

A protein complex that forms a transmembrane channel through which cations ions may pass in response to an intracellular cyclic nucleotide binding to the channel complex or one of its constituent parts.

Genes annotated directly (1):
- CNGB3 (cyclic nucleotide gated channel subunit beta 3): part of, IEA

Genes annotated directly: part of, IBA (5):
- CNGA1 (cyclic nucleotide gated channel subunit alpha 1)
- CNGA2 (cyclic nucleotide gated channel subunit alpha 2)
- CNGA3 (cyclic nucleotide gated channel subunit alpha 3)
- CNGA4 (cyclic nucleotide gated channel subunit alpha 4)
- CNGB1 (cyclic nucleotide gated channel subunit beta 1)

Identifier: GO:0017071
Parent terms: is a cation channel complex
